GO term: peroxisome inheritance
Species: Saccharomyces cerevisiae S288C
Database: Gene Ontology annotations
Description: The acquisition of peroxisomes by daughter cells from the mother cell after replication. In Saccharomyces cerevisiae, the number of peroxisomes cells is fairly constant; a subset of the organelles are targeted and segregated to the bud in a highly ordered, vectorial process. Efficient segregation of peroxisomes from mother to bud is dependent on the actin cytoskeleton, and active movement of peroxisomes along actin filaments is driven by the class V myosin motor protein, Myo2p.
Identifier: GO:0045033
Parent terms: is a peroxisome organization; is a organelle inheritance
Aspect: biological process
Evidence codes: IDA direct assay; IEA electronic annotation; IGI genetic interaction; IMP mutant phenotype; IPI physical interaction

Genes annotated directly (8):
- FRK1 (protein kinase FRK1): acts upstream of or within, IGI with KIN4 PMID:37509134 | involved in, IEA
- CLA4 (serine/threonine protein kinase CLA4): involved in, IDA PMID:39318281
- INP2 (Inp2p): involved in, IGI with INP1 PMID:16678774; IMP PMID:16678774; IPI with MYO2 PMID:16678774; IEA
- INP1 (Inp1p): involved in, IMP PMID:15928207; IEA
- MYO2 (myosin 2): involved in, IMP PMID:11733545; IPI with INP2 PMID:16678774
- KIN4 (putative serine/threonine protein kinase KIN4): acts upstream of or within, IGI with VPS1, DNM1 PMID:37509134; IMP PMID:37509134 | involved in, IEA
- PEX3 (Pex3p): involved in, IMP PMID:19948495; IMP PMID:42054201
- PEX19 (Pex19p): involved in, IPI with MYO2 PMID:22486971
